Organism: Homo sapiens
Source: Gene Ontology annotations
Aspect: molecular function
Evidence codes: EXP inferred from experiment; IDA direct assay; IEA electronic annotation

Genes annotated directly (3):
- SRD5A2 (steroid 5 alpha-reductase 2): enables, EXP PMID:10898110; IDA PMID:1944596; IEA
- SRD5A1 (steroid 5 alpha-reductase 1): enables, EXP PMID:2339109; IEA
- SRD5A3 (steroid 5 alpha-reductase 3): enables, IDA PMID:17986282; IEA

GO term: 3-oxo-5-alpha-steroid 4-dehydrogenase (NADP+) activity
Catalysis of the reaction: 3-oxo-5alpha-steroid + NADP+ = a 3-oxo-delta(4)-steroid + H+ + NADPH.
Identifier: GO:0047751
Parent terms: is a 3-oxo-5-alpha-steroid 4-dehydrogenase activity; is a enone reductase activity
